Compounds and their targets, Probes & Drugs
Organism: Homo sapiens

PD080328: EZH2 (biochemical pActivity 7.77)
TDI-6118: EZH2 (biochemical pActivity 7.85; cellular pActivity 6.24)
EZH2-IN-13: EZH2 (biochemical pActivity 8.1)
GSK503: EZH2 (biochemical pActivity 8.1); EZH1 (biochemical pActivity 6.2)
MS177: EZH2 (biochemical pActivity 8.15; cellular pActivity 6.26)
ZLD1039: EZH2 (biochemical pActivity 8.25)
PMID28394193-Compound-51: EZH2 (biochemical pActivity 8.31; cellular pActivity 6.83)
PMID28394193-Compound-52: EZH2 (biochemical pActivity 8.75; cellular pActivity 7.23)
PF-06726304: EZH2 (biochemical pActivity 8.97; cellular pActivity 7.82)
GSK126: EZH2 (biochemical pActivity 9.0); EZH1 (biochemical pActivity 6.91)
EZH2-IN-17: EZH2 (biochemical pActivity 9.02)
Tazemetostat de(methyl morpholine)-COOH: EZH2 (biochemical pActivity 9.16)
PMID28394193-Compound-47: EZH2 (biochemical pActivity 9.82; cellular pActivity 8.1)
PD215971: EZH2 (cellular pActivity 6.56); EED (cellular pActivity 7.14)
PD155649: EZH2 (cellular pActivity 6.78)
PD155651: EZH2 (cellular pActivity 6.84)
PD155647: EZH2 (cellular pActivity 7.21)
PD155638: EZH2 (cellular pActivity 7.28)
PD155639: EZH2 (cellular pActivity 7.52)
PD216451: EZH2 (cellular pActivity 7.56)
PD155640: EZH2 (cellular pActivity 7.77)
PD216450: EZH2 (cellular pActivity 7.79)
PD155653: EZH2 (cellular pActivity 7.8)
PD155641: EZH2 (cellular pActivity 7.82)
PD216617: EZH2 (cellular pActivity 7.96)
PD155655: EZH2 (cellular pActivity 8.14)
PD155657: EZH2 (cellular pActivity 8.2)
PD155661: EZH2 (cellular pActivity 8.24)
PD155663: EZH2 (cellular pActivity 8.26)
PD216615: EZH2 (cellular pActivity 8.27)
PD155645: EZH2 (cellular pActivity 8.35)
PD216621: EZH2 (cellular pActivity 8.36)
PD216623: EZH2 (cellular pActivity 8.39)
PD155659: EZH2 (cellular pActivity 8.4)
PD155644: EZH2 (cellular pActivity 8.41)
PD155646: EZH2 (cellular pActivity 8.43)
PD155642: EZH2 (cellular pActivity 8.47)
tulmimetostat: EZH2 (inhibitor; biochemical pActivity 10.83); EZH1 (inhibitor; biochemical pActivity 10.22)
EPZ005687: EZH2 (inhibitor; biochemical pActivity 7.62; cellular pActivity 6.32); EZH1 (biochemical pActivity 7.35)
EPZ011989: EZH2 (inhibitor; biochemical pActivity 7.82); EZH1 (inhibitor; biochemical pActivity 7.17)
